# mast cell mediated immunity

Organism: Homo sapiens
Source: miEAA, miRPathDB GO Biological process mature

microRNAs (1):
- hsa-miR-127-3p
